GO term: Wnt signaling pathway, calcium modulating pathway
Species: Gallus gallus
Database: Gene Ontology annotations
Description: A type of non-canonical Wnt signaling in which Wnt binding to its receptor on the surface of a target cell leads to an increase in intracellular calcium and activation of protein kinase C (PKC).
Identifier: GO:0007223
Synonyms: Wnt receptor signaling pathway, calcium modulating pathway; Wnt-activated signaling pathway, calcium modulating pathway
Parent terms: is a non-canonical Wnt signaling pathway
Aspect: biological process
Evidence codes: IEA electronic annotation; ISO sequence orthology

Genes annotated directly (1):
- FZD4 (frizzled class receptor 4): involved in, IEA; ISO PMID:11044615
